Activated NTRK2 signals through RAS
Homo sapiens, miEAA, miRPathDB Reactome mature

microRNAs (17):
- hsa-let-7a-5p
- hsa-miR-124-3p
- hsa-miR-143-3p
- hsa-miR-181a-5p
- hsa-miR-200a-3p
- hsa-miR-200b-3p
- hsa-miR-200c-3p
- hsa-miR-206
- hsa-miR-22-3p
- hsa-miR-27a-3p
- hsa-miR-27b-3p
- hsa-miR-365a-3p
- hsa-miR-429
- hsa-miR-433-3p
- hsa-miR-4632-3p
- hsa-miR-543
- hsa-miR-663a
